Organism: Homo sapiens
Source: miEAA, miRPathDB Reactome mature

microRNAs (10):
- hsa-miR-100-5p
- hsa-miR-186-5p
- hsa-miR-324-5p
- hsa-miR-331-3p
- hsa-miR-488-3p
- hsa-miR-518c-5p
- hsa-miR-615-3p
- hsa-miR-651-3p
- hsa-miR-653-5p
- hsa-miR-92a-3p

microRNA set: Hedgehog ligand biogenesis
